# Eye-monocyte

Organism: Homo sapiens
Source: Enrichr library Tabula Sapiens
Set type: marker genes of a cell type
Resource: https://tabula-sapiens-portal.ds.czbiohub.org/

Genes (100):
EEF1A1, TIMP1, RPS2, RPS21, RPL6, MT-CO1, MT-ATP6, GAPDH, RPL30, B2M, S100A9, RPL26, MT2A, RPL34, FTH1, MT-ND5, RPL19, RPS13, MT-ND4, RPS19, RPS16, RPLP1, HSP90AA1, SRGN, RPL39,
RPL29, RPS3A, S100A4, RPL21, RPS4X, CEBPB, MT-CYB, S100A6, RPS8, RPS6, RPS7, FTL, RPL37, RPS29, H3-3A, TXNIP, THBS1, TPT1, RPLP2, RPS23, FAU, RPS11, RPL23A, MT-ND2, CTSS,
RPS24, RPL28, RPS27, RPL18A, OAZ1, RPS27A, RPS18, RPS9, RPL32, SH3BGRL3, RPL8, RPS28, RPL11, AREG, MT-CO2, RPL7A, RPL18, NAMPT, RPL13A, RPS15, RPS3, MT-ND1, RPL27A, RPL36, UBA52,
RPL15, FOS, LYZ, EIF1, S100A11, RPL41, RPL37A, PABPC1, RPS15A, PTMA, VIM, MT-CO3, TYROBP, RPS14, S100A8, S100A10, CST3, RPL9, MT-ND3, TMSB10, TMSB4X, VCAN, RPL3, RPL35A, RPL12
